Organism: Homo sapiens
Source: GenCC gene-disease validity submissions

Genes (1):
- TRPM4 (transient receptor potential cation channel subfamily M member 4): limited (autosomal dominant, Ambry Genetics); strong (autosomal dominant, Labcorp Genetics (formerly Invitae)) PMID:30528822; moderate (autosomal dominant, G2P) PMID:30528822; moderate (autosomal dominant, PanelApp Australia) PMID:19726882 PMID:20562447

Disease: erythrokeratodermia variabilis et progressiva 6
Identifier: MONDO:0032801
